MYC 20876797 CHIPCHIP MEDULLOBLASTOMA HUMAN
Homo sapiens, ChEA3, literature ChIP-seq library

Content: genes bound by the factor in one published ChIP-seq study

Putative targets (1315):
TDRD3, SOX8, FOXP2, DNAJB14, LDB1, CCDC134, GALNT2, TMBIM6, ING4, RNF141, POLR2E, IRAK2, ARL11, NFATC1, FRAT2, MIER1, HEATR5B, USP36, CHRNA7, TMTC1, BTNL3, TLE3, HOXB3, PROK1, HAVCR2,
LACTB, IL11, PDX1, CHODL, ZIC4, PDE9A, GMPS, ALOX5, EN2, SETBP1, REXO4, POLR3C, ELP4, CDH8, TRIML2, ZNF502, MAU2, SEMA3D, ERBB4, FAS, FAF1, ATP6V1D, WDSUB1, TRIM27, PRTG,
CAPZA1, ASB14, ARL8B, ASCL4, HNRNPR, GPHRA, PELO, TNNT3, GMPPB, CDH6, RARB, H4C6, GSTA1, LCTL, PLCB4, FBXW11, ITGA8, PLCB1, ESPL1, FRMPD4, KHDC3L, CYTH1, CRB2, E2F5, UNC13B,
ADAM29, FGF7P6, IFT70A, PTAFR, SYN1, DCT, CNTNAP1, DCP1B, PALS1, ZNF34, RORA, ATG16L1, IRS2, SFT2D2, HSBP1, SLC25A38, FBXL13, SKP1, GPR161, PNMA2, ETFBKMT, LRRC17, PTHLH, SCNN1A, ASB17,
TNFSF18, RPL23A, PPCS, CDH13, RAB28, FLRT3, LOXL1, HOOK3, PRKAB1, CLPB, FLYWCH1, RNF10, SEL1L, MRPS6, SCAND3, CHRNB4, PHAF1, CH25H, LRCH1, SLC44A5, HHIP, PPIC, SHMT2, SPO11, CHD2,
ZPBP, ATP5F1C, USP48, GPC6, AMPD3, EMX1, PDGFD, DOCK1, NUDT4, PPARGC1A, CAPRIN2, SHISA6, NCOA7, TRIM31, MSL3, TDRD6, NKX6-3, CCDC60, FGF18, CALD1, TRIM2, CSNK1G3, KIDINS220, GSTA5, GBE1,
BMP2, LMBRD1, RAB33A, ASB12, CFP, EZH1, ADRA1A, TOMM70, PAX6, FIZ1, SLC17A7, CPZ, SLC4A9, GPAT3, KCNH1, SPATA31D1, DOK4, ANXA10, EIF2A, COL19A1, SI, TTC23, EPS8L1, FAH, ZNF407,
ANKRD30A, HERC1, TDRD9, MYO10, MMP2, COL9A1, TTYH2, SLC39A10, DYRK2, INSIG1, PRDM4, HEY2, PTPRN2, CALCOCO1, BLOC1S5, EGLN3, LTBR, MAP3K6, TIPARP, EXOC2, CDHR2, SCG2, SEMA5B, CCR8, RRAGC,
KHDRBS1, ZNF35, SMAD4, SEC61A2, GUCY2F, RSBN1, GNPDA2, SEH1L, SRRM1, AFF2, PPM1B, MANSC1, RPSA, MXD4, SH3BGRL, TMEM106A, SH2D4B, SLC6A15, ANKHD1, SPATA19, DENND1A, SPICE1, ID2, KIF9, ABHD5,
CREB3L1, ESYT2, ADAMTS16, LYVE1, SNAPC3, ACKR3, RPS8, HEXB, GLT1D1, GALNT13, DAP, FHDC1, FOXRED1, DMRT3, DCUN1D5, PNRC2, CNTRL, OR1F1, NIPAL1, FMNL3, PCCB, ERCC6, LRRC28, ERCC1, CLINT1,
PLAAT2, CFAP20DC, SLFN11, TBPL1, RPS29, DYSF, SCRG1, ZNF136, GPHN, PDIA5, ST6GALNAC5, TMEFF2, EYA3, TRAFD1, ARRDC3, MED7, LMO7, FAM135A, BRINP3, RAB11FIP5, CDH12, TRIR, RPS27L, CHSY3, ALKBH8,
CACNA1H, TEAD1, DNAJB6, EEA1, OSBPL5, TTLL3, FMR1NB, ATL3, SERBP1, C2CD4A, AP3S2, PPP1R13B, ZNF587, PRICKLE1, RB1, TGFBR2, ARHGEF9, TMEM39A, AKR1A1, ZNF197, SLC10A1, WNT10B, SLC35G3, SVOP, SPRY3,
MRPL35, SMCO4, MATN1, HDLBP, SSR3, ZNF384, KANSL1L, MEGF10, TRIB2, ADAM2, ZNF517, ADAMTS7, E2F7, NAV1, SFI1, SCGN, ZIM2, SYF2, HOXC10, CSN3, ZNF225, UNC45A, SLC25A4, RNF170, RAB8A,
TMEM39B, NPNT, ANPEP, GPALPP1, ALG6, CSNK1A1L, HOXD13, GPC5, VPS33B, TRIM16L, HAND2, IGSF11, GORASP1, AGBL3, RPL7, PUS3, ZFAND6, PPP1R3A, YAF2, USP12, EPHA4, POU4F3, MYO16, SPOCK3, SLC26A4,
IGFBPL1, GLRA3, HGS, AMY1A, ZFPM1, ARHGAP18, DTNA, TRPC3, CATIP, PYCARD, BANP, SDK1, BLOC1S6, HOXB1, SERINC1, USP29, GPR160, NOL4, MAN1A1, CCDC102A, ELMOD1, RNF122, BAGE3, IDO1, FOCAD,
ZNF213, ZNF706, PPRC1, KCND3, TNRC6C, ZNF254, CAPZA2, RASEF, ACO1, ZNF563, LYPD6, RGS18, TRIM67, VIP, TADA3, HARS2, NOX5, MMP25, MTNR1B, SFTPD, KBTBD7, SLC11A1, TMEM18, PCDH15, ITM2B,
PABPC1, BTN1A1, SUSD6, KCNJ3, ANKRD55, ICAM4, TCF3, KDR, RAB11FIP2, STAG1, PLPP3, RDH13, IMMT, RPRM, LRRIQ1, COQ5, DBNL, BTNL9, BRMS1L, GTF2F2, H4C7, ZNF281, G3BP2, RPL38, PCDH10,
NELL2, ELAC1, RPL21, MGST2, CIDEA, TFAP4, LGI4, LNPK, SRSF5, WNK1, TRMT1, SMARCA2, CDKN2C, GCLC, LRRTM4, BCL11A, SLFN5, ZPLD1, SLITRK1, ARSK, MOV10, JAG1, ST7, CYGB, PLEKHA5,
ATP9A, MRO, ADAM18, ZNF589, WDR72, PDGFRA, ZBTB18, OSBPL11, PTP4A2, DOCK8, CRIPAK, ADAMTS20, IGF2BP3, FOLH1, ADAMTS1, JARID2, CDH23, LRP1, GSC, KCNV1, PPEF1, COX6B2, NEMP1, H2AC1, GPR150,
NEUROG1, MAML3, SAE1, CA5A, SFMBT2, REEP1, INSM1, MATK, AGPS, TSEN34, GAB4, MCHR1, AADAT, KCTD4, MEF2D, ADGRB2, OPCML, TMEM160, RHOF, THBS2, DIRAS2, FBXO42, RNASE4, TPX2, TMF1,
RPP21, RNMT, NINJ2, ARFGEF3, WDR75, TNFSF4, PABPC1P2, RPS12, PROK2, ANP32A, EXTL3, MTRF1, ADGRB3, FAM89A, PGBD5, KLK4, RRP12, NEGR1, MRPS31, MKRN2, SRFBP1, COL25A1, LCORL, NDUFV3, HSD17B14,
COPS8, ATOSB, ADAMTS5, ARIH1, ARID1A, BORCS5, RAB13, ZNF234, CCDC122, PWP1, FAM177B, CPLANE1, ST8SIA1, ZCWPW2, ZNF605, PYCR1, GOT2, PTPN2, MCTP2, PDE8A, NUP155, TANC1, ZNF638, NUDCD3, XYLT1,
SHH, XRCC5, PERP, RS1, CRH, PAX5, TMEM161B, GSTA4, PGBD4, FZD3, RGS13, FOXD2, COPS2, ACACB, PTH2, NOX3, SALL4, TMED3, PRKAA2, EME1, RPS4Y1, CYP39A1, EPC1, ST6GALNAC3, NRN1,
SYT7, APCDD1L, SIRT7, NKX6-1, WBP4, SLC35D1, ZBTB24, CDON, STK10, UPK3B, GOLGA5, MTPN, FSD1L, RNF125, TP53RK, GATM, VSTM2A, VPS13C, NTRK2, TIMM8B, FBXO28, LYPLAL1, LRRTM3, RFX7, CAV1,
LOX, CCR10, TMEM101, SPR, GRAMD4, TRPM3, LCLAT1, IPO7, BRWD1, CAMK1, NRTN, EBPL, RTN3, WWOX, RGR, NECTIN3, ZFP36L2, PER1, ETV3L, MC5R, PBOV1, TBC1D2B, SLC30A10, CDC14A, GABPA,
CDY1, SCN7A, ARHGAP45, ADGRG7, NMD3, DYNC2I1, GLIDR, OLIG1, GATA4, DCLK1, NKX2-5, AEBP2, BMP4, TSEN2, ATP5MC3, HHAT, HACD4, TATDN2, MRPL27, VKORC1, RASL11A, NCK2, FBXO5, AGA, ESRRB,
BCL11B, ERLIN1, ESD, KIF1B, SIPA1, ST6GALNAC2, ZNF143, FCGR1A, CHORDC1, DAPK2, SLC8A1, GALNT7, PTPN22, MCHR2, ZEB2, PLAGL1, ZNF704, SHQ1, CHRNA1, CNTN6, RXRG, BCL2L1, AAAS, DNASE2, RNF139,
TGIF2LY, PRDM13, BCAP29, TNFRSF13C, CD1D, TYW2, ADGRL3, ATOH8, POLN, ZNF536, TENT5C, LMX1A, KIF2C, CCDC17, HOXC11, MN1, ME2, TBX19, PTPRK, GARIN3, ZNF322P1, FBXO9, CD27, HS3ST1, RNF44,
EIF3I, PHF21A, GRPEL1, KCNJ2, MTAP, CEP170, KCTD12, ALDH7A1, ADPGK, BNC2, PSMG1, ZIC5, PDE2A, HIKESHI, TPM4, ADAMTS19, MORN3, NAB2, OR4D11, TMEM45A, NAP1L1, FOXD3, COLEC12, ELOVL5, ZNF223,
INTS12, GTPBP8, PDE3A, XKR3, CPN2, DUOXA1, RAB3GAP2, PSIP1, FBXO11, PAX1, NR3C2, SLC1A6, ZNF222, G2E3, NME6, FZD7, RSRC1, PRR22, TSPAN5, TRAPPC3, SOHLH2, HES1, ZNF667, ARL14, CDC7,
DUS4L, RAB34, HTRA1, DLL1, MRPL39, ENC1, IP6K1, LHX8, C1QTNF8, DAO, TPTE, SNAP25, URB2, ZCCHC4, TIPRL, ARGLU1, HSD17B7, DUS3L, NTF3, FOXP1, MTFP1, CTNNA3, ZNF230, FLT3, IQGAP3,
NXPH4, AGL, FOXN2, GATAD2A, AGTRAP, MTCL1, PRKN, HOXD8, VWC2, NAPA, PTPRC, MPPED2, NLGN1, SKIC3, MBP, TGDS, AHRR, ACSL1, PRKCQ, BCAT2, HTR2C, SETD9, DDX25, BOC, THAP5,
SEMA3A, ZNF44, TBC1D14, ZNF646, OLFM4, RPLP1, UGT2B11, UBE2E3, SLC4A3, DUSP16, TEX47, FN3KRP, ECRG4, MRPS28, GRAP, TRH, GSX1, PLAAT3, MORF4L1, TNFAIP3, STC2, COL5A2, BTBD10, MDH2, CFAP44,
ZFY, GRAMD2B, TAF11, ACP4, NCAM2, RAE1, LINC00905, DEUP1, MLLT3, PEX13, RCOR3, PLSCR1, CHFR, SEC61G, FXYD7, PENK, CACNA1C, MYOM3, PLEKHG3, STAMBPL1, PAPOLG, ADAMTS13, SRSF10, ZNF436, SERPINA13P,
ANKEF1, CST7, FECH, DIAPH3, ZDHHC17, WDR27, GFRA2, RALGAPA1, ADGRG5, SORCS2, CENPU, HLA-E, CHCHD2, LIG4, TRAPPC8, CERK, RAB8B, BUD13, C2CD5, TMPRSS15, SPATA21, XCL2, ATCAY, RDH8, SNRPF,
FRRS1, PDZD8, SLC16A7, LONRF2, LSM12, HAO1, ZNF541, MET, ZNF224, TBK1, RPS27, ZDHHC7, TRIM43, NR5A2, USP30, PPARG, EIF4E3, PITPNB, ROBO3, ZNF334, PHAX, PDCD6IP, CHN1, GGH, CHRM5,
GPX5, SP7, LYL1, PPIAL4A, MAP7D1, MAN1A2, LHX9, FKTN, DCUN1D4, ACADL, MINAR1, GATB, POU3F1, TARS3, CIT, ABTB3, TMX4, TBC1D22A, HTR2A, AIFM1, KLK2, MAEA, CABP1, KPNA4, PIH1D1,
BCL2, GADD45A, RFC3, METTL13, UQCR11, VHL, EMX2, LSP1, SLC25A15, PUS10, TAF1B, PYDC1, PRORP, CCND1, AGTR1, RNF39, FARS2, SLC13A3, ARHGAP31, RNF123, CDX2, C19orf48P, DHX15, NDUFV2, NSMF,
RCAN3, C5, SRRM3, ZNF675, CCDC180, GALNT14, RELA, DOCK7, BCKDHB, GABRG1, ATG4C, FUT9, PKIB, CACNB2, CLASP2, MAST1, MBD2, PSMB1, TNPO2, SMYD5, TGFBR3, ST8SIA3, AP5Z1, TTPA, OSBP,
CILK1, YWHAQ, APPL1, GYPA, CRISPLD2, PSMA6, GSTCD, LMX1B, ZC4H2, HOXA7, APP, BDNF, SECISBP2L, TCF21, NPAS1, BEST4, CNTN4, GRB14, IRX1, ADCY9, SATB1, ANKRD20A3P, WSCD1, GPNMB, DROSHA,
RAB35, CCNH, DBX2, ZNF579, NEIL2, RHCG, IPO8, ERI1, PTPRU, NBEA, PML, SELENOT, GSTP1, KIRREL1, TAL2, VAMP4, POSTN, SDR16C5, ATF2, DENND5B, VIPR2, RAP1GDS1, TMEM179, GPATCH11, TTC21A,
SH3GL2, SLITRK6, DYNLL1, EPHB4, NLRP1, DNAJC8, TPD52, MTHFS, UNC5D, ZNF417, FBXW7, COL5A3, SUMO1, USP34, TXK, PALMD, XYLT2, SLC16A4, GALNS, CLIC4, MELK, LRATD1, CNN2, NLGN4X, TXNDC5,
FBXW12, LDLRAD2, ANKRD12, DUOX2, PARVA, IRS4, RPS9, IDS, STXBP5, NUDT17, HEY1, EGFL7, OLFM2, EED, MYO1A, HOXC13, SCOC, GPR78, DNAH9, ZNF471, FANCL, PLEKHA1, CCDC7, SLC18A3, RBMX,
FHIT, KCNAB1, PPP1R12C, WNT2, HMGB2, GALNT17, MRPL41, XPO1, STMN1, SIX6, EDIL3, CSRP2, MMAA, MAP3K7, SLC30A4, ALDH3B2, PTPN23, ZP4, SLC28A1, SLC25A52, CHUK, FDFT1, PCDH7, MRPS9, THBS1,
CAMK2B, EIF4ENIF1, UGT2B7, NDUFS8, BMAL1, CDH11, TENT5A, ZFAND4, RCN1, NSUN3, ICAM5, CTTNBP2NL, NTN4, DISP1, RAB40B, NAA16, TFAP2A, STEAP1, PDCD6, ZCRB1, CHAF1A, ARHGEF11, CABS1, BCL2A1, BLTP3B,
IRX6, MTMR8, DPYSL2, TAFA2, CBFB, SMAD6, POLI, B3GALNT1, STX11, IFNAR2, ZBTB43, LINC02915, TBL1XR1, RPE, VRK2, BPGM, SYT4, FSIP1, PLD5, LAT, KIAA0513, LZTS1, KCND2, WDR4, ARV1,
ARHGAP35, CYB5R4, MRPL23, LEKR1, ANKS1A, SHCBP1, NASP, SIX1, KIT, GNL1, CLYBL, SF3B5, EDEM1, NR2F1, ANK1, H2BC10, ZNF100, ZNF322, STOML1, RHAG, ZNF681, GLIPR1, ZNF474, STPG2, MLXIP,
GJA1, UXS1, GUF1, FOXI2, LAMTOR5, THRB, GALR1, RGS2, TSPAN12, MANEA, SLC12A9, PPP2CA, NFIA, GRM7, FIGN, KANK1, HOXD4, GNS, ABCA7, RTCA, NEDD4, TUT7, PAG1, ENOX1, ALOXE3,
PGD, SMAD1, UGT2B28, HESX1, NOTCH1, MARK1, PODXL, LPIN1, TLCD1, DRD5, ABCG8, PMCHL1, EPHA7, MAFG, ARHGAP6, HOXB2, NFIX, TXN2, ANAPC4, CHRM2, TAF5L, CSMD3, KCNH8, PNKD, ZCCHC2,
WDR48, SFXN5, ONECUT2, RPS6KA1, SH3GL1, SPDYE1, CARS1, GRHL1, KRR1, YWHAZ, NR4A1, LYSMD3, POP5, AKT3, CHRM3, CHIT1, TRPS1, TEKTL1, RUNX3, CCNYL1, PRR20A, ALCAM, EPM2A, FSHB, ZIC1,
PAFAH2, ASB7, ZFP64, CLEC3A, GNLY, MPHOSPH10, AFG2B, TFAP2C, DICER1, NAT2, DNM3, UVSSA, H2BC9, CTNND2, PRKD1, PRC1, REL, RASSF3, CDKN3, PFDN5, SEC14L2, SFSWAP, PSD3, H1-3, LRPPRC,
MMUT, NAALADL2, CETN3, LHFPL1, OPA1, CLN5, FOSB, KPNA3, HAAO, PTGER4, SYT15, DAB2, ATP9B, SLIT2, LINC02694, ATP12A, CAMTA1, H3C8, RGMA, ITGAM, TPM1, TIRAP, THOC1, H2AZ1, METTL22,
ISOC1, KBTBD6, LARS1, GRM8, DMRT2, DDN, USP15, BRDT, SHOX2, NEU2, MAP1LC3C, SP8, PGBD3, TRAPPC2L, WNT1
